Organism: Homo sapiens
Source: ChEA3 tissue library, other lower GI
Content: genes co-expressed with the factor in samples of this tissue

Co-expressed genes (300):
BCLAF3, TMEM209, TPTE2P2, SHQ1, ZNF529, FSD2, VDAC1P8, LRP2BP, ZNF816, RCAN3, UBE2Q2P2, ZNF765, KLRA1P, ZNF675, ZNF702P, ROCK1, FBXL13, ZNF549, ALG1L2, SMURF2, ZNF718, XX-CR54.1, ARK2N, WDR89, HYCC2,
ZNF891, METTL15, ZNF566, ZNF845, ADCY10P1, PGGT1B, RP11-1023L17.1, THUMPD3, ZNF596, ZNF761, OSGEPL1, IFT70B, ZNF345, MDM2, ERCC4, SYT16, CREB1, TMF1, EPB41L4A, TEX21P, ANKRD18EP, OBI1, LDHAL6FP, IFT70A, INO80D,
ZNF468, TPTEP1, RRN3P1, ZNF518A, USP8, TAOK1, ZNF19, ZNF493, LMLN, ZNF197, OR2C3, RP11-266K4.1, DPY19L4, RP5-1173I20.1, RP11-504P24.3, ZNF137P, ZNF470, PLGLB1, IQCH, ZNF813, ZNF141, RP5-1021I20.4, GNRHR, ZNF404, DPY19L2P2,
CCSAP, ZNF525, ARHGAP11B, SLC38A6, ALG10, ZNF595, SYNJ2BP, ZFP90, CROCCP3, CTD-2083E4.5, RP11-484L7.1, DONSON, BMS1P22, ZNF550, ZNF44, CASP8AP2, RP11-815J4.6, RAB40A, EDRF1, TMOD3, TMC3, SNX18P3, LRIG2, ABRAXAS1, RP11-159D12.5,
ZNF23, ANKEF1, SEPTIN14P19, ZNF564, PUS7L, RP11-496H1.1, CC2D2B, CTDSPL2, NSUN6, WRN, ANKRD20A3P, DENND6A, CTD-2245F17.3, CA5B, ZNF883, TEX9, UTS2B, PFN1P2, GTF2H2C, SUGT1P3, RP11-204M4.2, LRRC37A6P, CFAP44, FBXO24, STK31,
NSUN3, ATP6AP1L, LRRC37B, DMAC2L, ZNF808, RAB28P5, ZNF322, ZNF256, PEX1, NSD3, ORC3, FRRS1L, CSNK1G1, CSNK1A1P1, STX17, BEND3P1, RP11-726G1.1, HAUS2, LL22NC03-80A10.6, SUZ12P1, WHAMMP3, MACROD2, ROCK1P1, ANKRD6, USP49,
SUGT1, MOSMO, FBXO25, TAC4, HDX, ZNF140, ZNF701, TIMM23B, FAM149B1, HLA-L, MRPS31P4, LRRC37BP1, DUSP19, KLRK1, GAN, MTAP, AC009120.3, L3MBTL1, ZNF615, PDP2, TMEM260, MRPS31P5, AC007875.2, HEATR3, KRTAP5-11,
GNPNAT1, RNF2, CTD-2026D20.3, RASGRP1, CTD-2104P17.1, SLC30A5, ZNF28, RP11-481A20.10, RP11-335G20.7, DNAL1, SEC22B, CR848007.2, MRPL42, AKTIP, ZNF267, SREK1, RP11-160C18.2, C21orf91, ACBD3, CSNK1A1, CFAP47, TLCD4-RWDD3, ZNF431, DHX57, ANKRD20A19P,
CCT6A3P, FAM47E, ANKRD18DP, SLCO5A1, TTBK2, LHX4, RPS6KB1, SMG1P6, SUGT1P2, ZKSCAN7, SNX16, SLC35A3, CTC-459F4.6, CHRFAM7A, ZNF546, ERCC8, CTD-2311M21.2, WEE2, ATP5F1AP10, GTPBP10, ZNF286B, GPR63, ZNF790, DCUN1D2, B4GALT6,
C3orf38, NARS2, TTC5, EPC1, LASP1NB, PAQR5, GLUD1P3, ZNF268, RAD50, ZNF154, MYO1H, RPS3AP46, ZNF772, CTD-2331H12.8, SLC71A3P, CACNB4, SPPL2A, BMS1P1, FAM231D, MRLN, SPIN4, BEND3, DISC1, NPAP1, USP3,
CTC-471F3.5, SCART1, HOOK3, ZNF43, ATXN3, PLA2R1, LRRC8B, CARINH, SMAD1, AC004381.8, EYA1, MTERF1, ALG10B, FAM153A, C5orf34, GUSBP1, BAZ1A, TMEM128, MCMDC2, KLRC4-KLRK1, ZNF736, C2orf69, E2F5, SCAI, C12orf60,
DDIT4L, AC098826.5, TMEM62, THAP9, CTTNBP2NL, ZNF347, SPATA17, GTF2IP7, GTF2H2, GPATCH2L, METTL6, SPINK7, USP6NL, HERC2P4, RP11-848P1.9, RP11-308D16.2, C2orf92, LRRC7, NDUFV2P1, ZNF708, RMDN2, CFAP70, RBM12B, RGPD2, STK4

Transcription factor: ZNF605 (zinc finger protein 605)
